Organism: Homo sapiens
Source: Gene Ontology annotations
Aspect: biological process
Evidence codes: IBA biological aspect of ancestor; IDA direct assay; IEA electronic annotation; IMP mutant phenotype; ISS sequence or structural similarity; TAS traceable author statement

Genes annotated directly (9):
- STK39 (serine/threonine kinase 39): involved in, IDA PMID:18270262; IEA
- SGK1 (serum/glucocorticoid regulated kinase 1): involved in, TAS PMID:16460280
- SLC12A3 (solute carrier family 12 member 3): involved in, IDA PMID:18270262
- MAGED2 (MAGE family member D2): involved in, IMP PMID:27120771
- WNK3 (WNK lysine deficient protein kinase 3): involved in, IDA PMID:16275913
- CLCNKB (chloride voltage-gated channel Kb): involved in, IMP PMID:9326936
- OXSR1 (oxidative stress responsive kinase 1): involved in, IDA PMID:18270262; IEA
- KLHL3 (kelch like family member 3): involved in, IMP PMID:22406640; IMP PMID:23453970; IMP PMID:23576762; IMP PMID:35093948; 2 more
- WNK4 (WNK lysine deficient protein kinase 4): involved in, IMP PMID:23453970; IMP PMID:23576762; IEA; ISS PMID:14608358; 1 more

Genes annotated directly: involved in, IEA (4):
- EDNRB (endothelin receptor type B)
- EDNRA (endothelin receptor type A)
- EDN1 (endothelin 1)
- KCNQ1 (potassium voltage-gated channel subfamily Q member 1)

GO term: renal sodium ion absorption
A renal system process in which sodium ions are taken up from the collecting ducts and proximal and distal loops of the nephron. In non-mammalian species, absorption may occur in related structures.
Identifier: GO:0070294
Synonyms: nephron sodium ion absorption; renal sodium ion reabsorption
Parent terms: is a renal sodium ion transport; is a renal absorption
